Gene set: TG(22:1(13Z)/22:5(7Z,10Z,13Z,16Z,19Z)/20:2n6)
Species: Homo sapiens
Database: Harmonizome dataset HMDB Metabolites of Enzymes
Link: http://www.hmdb.ca/metabolites/HMDB51871
Set type: metabolite
Association: protein-metabolite associations by manual literature curation
Measurement: association by literature curation

Genes (34):
CPT1A CPT2 PNPLA4 APOE MOGAT3 PNLIP SLC27A1 CES1 PLB1 APOA5 LIPC APOA4 LIPE PNPLA3 DGAT2 DGAT1 APOA1 LPL MOGAT2 MGLL P4HB CD36 MOGAT1 PNLIPRP1 CEL
APOB LIPF MTTP CPT1B APOC3 CETP LIPG LIPA PNLIPRP2
